Phenotype: respiratory growth: absent (ethanol)
Species: Saccharomyces cerevisiae S288C
Database: Saccharomyces Genome Database phenotype annotations
Parent terms: is a respiratory growth: absent

Genes whose perturbation gives this phenotype (42):
- ASC1 (40S ribosomal protein RACK1 ASC1): null, systematic mutation set, nonfermentable carbon source | elevated temperature (37°C), respiratory growth is normal at 30 deg C PMID:26240381
- ASM4 (FG-nucleoporin ASM4): null, systematic mutation set, nonfermentable carbon source | elevated temperature (37°C), respiratory growth is normal at 30 deg C PMID:26240381
- BCK1 (mitogen-activated protein kinase kinase kinase BCK1): null, systematic mutation set, nonfermentable carbon source | elevated temperature (37°C), respiratory growth is normal at 30 deg C PMID:26240381
- CBC2 (nuclear cap-binding protein subunit CBC2): null, systematic mutation set, nonfermentable carbon source | elevated temperature (37°C), respiratory growth is normal at 30 deg C PMID:26240381
- CLA4 (serine/threonine protein kinase CLA4): null, systematic mutation set, nonfermentable carbon source | elevated temperature (37°C), mutant fails to respire at 37 deg C and exhibits a moderate respiratory defect at 30 deg C PMID:26240381
- COX3 (cytochrome c oxidase subunit 3): reduction of function, classical genetics, nonfermentable carbon source PMID:24190809
- CTI6 (Cti6p): null, classical genetics PMID:23733183
- DBF2 (serine/threonine-protein kinase DBF2): null, systematic mutation set, nonfermentable carbon source | elevated temperature (37°C), respiratory growth is normal at 30 deg C PMID:26240381
- ELP2 (Elongator subunit ELP2): null, systematic mutation set, nonfermentable carbon source | elevated temperature (37°C), respiratory growth is normal at 30 deg C PMID:26240381
- ELP4 (Elongator subunit ELP4): null, systematic mutation set, nonfermentable carbon source | elevated temperature (37°C), respiratory growth is normal at 30 deg C PMID:26240381
- ELP6 (Elongator subunit ELP6): null, systematic mutation set, nonfermentable carbon source | elevated temperature (37°C), respiratory growth is normal at 30 deg C PMID:26240381
- ERG4 (delta(24(24(1)))-sterol reductase): null, systematic mutation set, nonfermentable carbon source | elevated temperature (37°C), respiratory growth is normal at 30 deg C PMID:26240381
- FAB1 (1-phosphatidylinositol-3-phosphate 5-kinase): null, classical genetics PMID:23733183
- FUR4 (uracil permease): null, systematic mutation set, nonfermentable carbon source | elevated temperature (37°C), mutant fails to respire at 37 deg C and exhibits a moderate respiratory defect at 30 deg C PMID:26240381
- IKI3 (Elongator subunit IKI3): null, systematic mutation set, nonfermentable carbon source | elevated temperature (37°C), respiratory growth is normal at 30 deg C PMID:26240381
- MDH2 (malate dehydrogenase MDH2): null, classical genetics, minimal medium, Growth rate was reduced, but not eliminated, when tested on rich medium with either ethanol or aceta PMID:9696750
- MIP1 (DNA-directed DNA polymerase gamma MIP1): reduction of function, classical genetics, nonfermentable carbon source, similar phenotype observed for mip1-D732N (human D930N, associated with Alpers disease) and mip1-K74 PMID:20883824
- MSS11 (Mss11p): null, systematic mutation set, nonfermentable carbon source | elevated temperature (37°C), respiratory growth is normal at 30 deg C PMID:26240381
- NIT2 (deaminated glutathione amidase): null, systematic mutation set, nonfermentable carbon source | elevated temperature (37°C), respiratory growth is normal at 30 deg C PMID:26240381
- NKP2 (Nkp2p): null, systematic mutation set, nonfermentable carbon source | elevated temperature (37°C), respiratory growth is normal at 30 deg C PMID:26240381
- PEX5 (Pex5p): null, systematic mutation set, nonfermentable carbon source, mutant fails to respire at both 30 and 37 deg C PMID:26240381
- POP2 (CCR4-NOT core DEDD family RNase subunit POP2): null, systematic mutation set, nonfermentable carbon source | elevated temperature (37°C), mutant fails to respire at 37 deg C and exhibits a severe respiratory defect at 30 deg C PMID:26240381
- PPM1 (leucine carboxy methyltransferase): null, systematic mutation set, nonfermentable carbon source | elevated temperature (37°C), respiratory growth is normal at 30 deg C PMID:26240381
- RIM101 (alkaline-responsive transcriptional regulator RIM101): null, systematic mutation set, nonfermentable carbon source | elevated temperature (37°C), respiratory growth is normal at 30 deg C PMID:26240381
- RIM20 (Rim20p): null, systematic mutation set, nonfermentable carbon source | elevated temperature (37°C), respiratory growth is normal at 30 deg C PMID:26240381
- RPD3 (histone deacetylase RPD3): null, classical genetics, also observed in media containing 1% ethanol and 2% glycerol; mitochondrial DNA remains present as o PMID:20618965
- RPL23B (60S ribosomal protein uL14 RPL23B): null, systematic mutation set, nonfermentable carbon source | elevated temperature (37°C), mutant fails to respire at 37 deg C and exhibits a severe respiratory defect at 30 deg C PMID:26240381
- RSC2 (Rsc2p): null, systematic mutation set, nonfermentable carbon source | elevated temperature (37°C), mutant fails to respire at 37 deg C and exhibits a severe respiratory defect at 30 deg C PMID:26240381
- SDH4 (succinate dehydrogenase membrane anchor subunit SDH4): reduction of function, classical genetics PMID:26008905
- SIC1 (cyclin-dependent protein serine/threonine kinase inhibiting protein SIC1): null, systematic mutation set, nonfermentable carbon source | elevated temperature (37°C), respiratory growth is normal at 30 deg C PMID:26240381
- SIN3 (transcriptional regulator SIN3): null, classical genetics, also observed in media containing 1% ethanol and 2% glycerol; mitochondrial DNA remains present as o PMID:20618965
- SNF1 (AMP-activated serine/threonine-protein kinase catalytic subunit SNF1): null, classical genetics, nonfermentable carbon source PMID:24486034
- SPO21 (Spo21p): null, systematic mutation set, nonfermentable carbon source | elevated temperature (37°C), respiratory growth is normal at 30 deg C PMID:26240381
- SRN2 (ESCRT-I subunit protein SRN2): null, systematic mutation set, nonfermentable carbon source | elevated temperature (37°C), mutant fails to respire at 37 deg C and exhibits a moderate respiratory defect at 30 deg C PMID:26240381
- STE11 (mitogen-activated protein kinase kinase kinase STE11): null, systematic mutation set, nonfermentable carbon source | elevated temperature (37°C), respiratory growth is normal at 30 deg C PMID:26240381
- STO1 (Sto1p): null, systematic mutation set, nonfermentable carbon source | elevated temperature (37°C), respiratory growth is normal at 30 deg C PMID:26240381
- TNA1 (Tna1p): null, systematic mutation set, nonfermentable carbon source | elevated temperature (37°C), respiratory growth is normal at 30 deg C PMID:26240381
- UBI4 (ubiquitin): null, systematic mutation set, nonfermentable carbon source | elevated temperature (37°C), respiratory growth is normal at 30 deg C PMID:26240381
- UME6 (DNA-binding transcriptional regulator UME6): null, systematic mutation set, nonfermentable carbon source | elevated temperature (37°C), mutant fails to respire at 37 deg C and exhibits a severe respiratory defect at 30 deg C PMID:26240381
- VPS8 (CORVET complex membrane-binding subunit VPS8): null, systematic mutation set, nonfermentable carbon source | elevated temperature (37°C), respiratory growth is normal at 30 deg C PMID:26240381
- XRN1 (chromatin-binding exonuclease XRN1): null, systematic mutation set, nonfermentable carbon source | elevated temperature (37°C), respiratory growth is normal at 30 deg C PMID:26240381
- YKE2 (tubulin-binding prefolding complex subunit YKE2): null, systematic mutation set, nonfermentable carbon source | elevated temperature (37°C), respiratory growth is normal at 30 deg C PMID:26240381
